# SOX12 (SRY-box transcription factor 12)

Organism: Homo sapiens
Source: ChEA3 tissue library, ovary
Content: genes co-expressed with the factor in samples of this tissue

Co-expressed genes (300):
ASPNAT, RAB11B, SETD1A, ZNF512B, OGFOD3, AHDC1, NCOR2, MED24, CHERP, UBE2O, WIZ, STK25, FBXL19, CTBP1, ULK1, PRR12, CASKIN2, TBCD, FASN, CTXN1, HCFC1, CEP170B, ATP13A1, SRCAP, FUS,
HDAC5, PKD1P6, CDC5L, TBC1D17, ATG4B, UPF1, CROCC, FAAP100, FBN3, MIB2, JMJD4, TMEM94, RAB40C, PPP1R9B, BTBD2, TBC1D16, RNF44, BRD4, CBX2, ISYNA1, NEURL4, GPR153, SEMA4C, DGKQ, PLXNB1,
DENND4B, ZNF444, LTBP4, PTPN23, KIAA2013, SIX5, CTC1, CHTF18, PIGQ, CRTC1, PKD1P1, CSNK1D, DVL3, SYNGAP1, SKI, PKN1, WDR90, RAI1, CRAMP1, IFT140, ARHGEF17, DGCR2, NISCH, FKBP8, RFX1,
SETD1B, NPRL3, SLC26A11, ERF, PTOV1, D2HGDH, MEGF6, PCGF2, LIMS2, CEP131, PHRF1, EP400, DUS1L, MAP1S, RBM38, SIN3B, RNF31, FAM193B, AGAP3, B4GALNT4, JMJD8, LSM14B, PCED1A, PACS2, NPHP4,
TTYH3, TNPO2, ZDHHC8, GAA, ZNF316, MED16, BRF1, MEX3A, WFS1, NELFA, ZNF358, HNRNPA0, WASH3P, ARHGAP39, SGSH, MAP2K7, GLIS2, FZD2, VANGL2, TMEM161A, TSC2, TNK2, FGFRL1, WASH2P, GIGYF1,
PRKD2, BCL9L, HDAC7, FUZ, DMPK, AKAP8L, KMT2B, UBTF, SBF1, FBXW9, PLXND1, SLC38A10, FAM171A2, CXXC1, KLHL26, CYBC1, MAU2, ARFGAP1, POLR2A, OBSCN, CHPF, WDR24, POMGNT2, LETM1, MEN1,
RNF26, CLIP3, ARVCF, HDAC10, ZNF687, RASSF10, GLI4, GOLGA2P7, TEDC1, GRK2, ZMIZ2, PLEKHM2, VPS51, RAD9A, PLXNB2, TRABD, TCF3, NR2F6, ZNF703, DNAAF5, FOXK2, TMEM201, SH2B1, EHMT2, SCAP,
FIZ1, ZNF517, ZSWIM9, TELO2, CSK, SGSM2, CTDSP1, RNF187, LRFN3, C19orf48P, CFAP410, GRIK5, OGFR, SCAMP4, KDM4B, LEMD2, NOTCH3, FASTK, EVA1B, DMWD, MCM2, SH3GL1, EHMT1, DAB2IP, HSPBP1,
THAP4, ZBTB12, E4F1, ZNF446, LDB1, MAPK8IP3, INTS1, GTF3C1, OGFOD2, RGS12, PASK, TYK2, CAPN10, FBXO46, TMEM129, RABL6, FAAP20, LZTS2, ZNF598, MAZ, TLE5, CICP14, ADGRA2, RP11-1212A22.1, PCNX3,
TNRC18, RABEP2, AGRN, LTBP3, NOP56, PAX8, VEGFB, DVL2, IDUA, EVPL, ABHD8, MED25, FZR1, FCGR2A, METRNL, CSPG4P10, WDR6, BRAT1, WNK2, SCNN1D, LLGL1, AC093838.4, PSMC1P10, LRP4, SNHG33,
TMEM259, COL6A2, NT5DC2, ARFRP1, PCGF3, CHMP4B, GATD3, SLC4A2, DOK7, AP3D1, UVSSA, ZNF853, NELFB, CLDN5, FOXK1, CUL7, MTCL2, SLC35E2A, JRK, SMARCA4, ZC3H4, LAMB2, RPTOR, PIGL, ANO9,
IRF2BPL, AL589743.1, SLC2A4RG, TMEM184A, RUSF1, AP2A2, MXD4, DGKZ, ADGRL1, TESK1, TCEA2, MYO9B, ZNF324, SNRNP70, PIK3R2, CSKMT, ABCC1, EXD3, UBALD2, C1orf159, TRO, EPHB4, GAK, CD276, ARID1A
